cardiac left ventricle formation
Macaca mulatta, Gene Ontology annotations

The developmental process pertaining to the initial formation of a left cardiac ventricle from unspecified parts.

Identifier: GO:0003218
Parent terms: is a cardiac ventricle formation; part of cardiac left ventricle morphogenesis
Aspect: biological process
Evidence codes: IBA biological aspect of ancestor; IEA electronic annotation

Genes annotated directly (2):
- HAND1 (heart and neural crest derivatives expressed 1): involved in, IEA
- TBX5 (T-box transcription factor 5): involved in, IBA; IEA
